Organism: Homo sapiens
Source: ChEA3 tissue library, all tissues
Content: genes co-expressed with the factor in samples of this tissue

Co-expressed genes (300):
HPGDS LPAR5 RPL7L1P3 RP4-635A23.3 RP11-1114A5.6 HCG4P11 RP13-122B23.9 NEK2P4 CMTM1 INTS6 HNRNPA1P36 AC107982.4 RP11-591L14.1 BZW2 RP11-578F21.6 ATG12 RP5-1065J22.4 CXorf65 RP11-110I1.5 KLF6 CCR2 RP11-4M23.4 C16orf54 PKN2 STX8P1
TSC22D3 CTD-2022H16.3 CENPCP1 ERVV-1 CREBRF SEC23IP RPL5P33 SKAP1 MAP4K2 CTC-534B23.1 TAPBPL LDHAL6A ARL4A LAP3P2 P2RX7 RP11-1017G21.3 MSH4 XXBAC-BPG248L24.12 CD69 ZBTB8OSP2 CKLF-CMTM1 TRAT1 AC105402.2 MTMR4 ZBED8
PPP1R15A RAPGEF6 DDX55 FOS AP000350.6 MLLT10P2 BUB3P1 MYNN AC007325.1 RPL21P116 ORC2 CXCR4 PPM1B AMFR AC008264.4 RP11-728C8.1 AC083899.3 ICOS PIK3IP1 RP11-848P1.9 ZNRF2 CENPC ETF1P1 RP1-6P5.2 RP11-561B11.2
CNEP1R1 TNFAIP8 ABHD10 RSRP1 RP11-281J9.1 ZNF546 EIF4BP7 ACOT13 AC015849.14 SSPN ARGFXP2 RAB21 DNAJB14 SRSF5 COX7A2P2 BPIFB9P RNF168 CEACAM4 HNRNPCP6 FCGR2B RP11-104D3.2 APOC1P1 RIPK1 KLHL24 CD28
GPR22 GS1-124K5.2 RPL21P107 RP11-29H23.7 CWC25 NFX1 RP11-16E23.4 MTERF1 EIF1 ZC3HAV1L PIP4P2 RCAN3 ELF1 TSEN15 ERCC3 CPQ TSEN54 RP11-133K1.1 AC000367.1 EIF4A1P8 RP5-1063M23.3 HPGD DDX5 ZNF780A C14orf39
GZF1 CGAS SDE2 RPS5P2 DUSP1 CDC14A TNFAIP3 RPL19P13 OR4A14P TMEM50B GS1-124K5.12 SPRY3 RNGTT C22orf42 EXOC3L2 C9orf72 YPEL5 SYNRG SGF29 PDE9A LNPEP PIK3R1 RP11-1J11.1 SCML4 FRG1EP
PLA2G6 ZNF644 GALR1 TAS2R3 RP3-393E18.1 IL10RA SLFN5 CCNI2 RP11-217O12.1 TGDS HECA DCK ZNF772 LDHAL6CP RP11-157L3.11 PSTK ADGRD2 KLHDC2 ACTG1P9 B9D2 JAGN1 RP11-745O10.4 TXK CNOT6L CLK1
CTD-2036J7.1 RPL7P19 CDC42SE2 PARP8 HBP1 HOOK2 IL40 RP11-44F14.1 MRFAP1L1 MBNL2 EXD3 DGKA CTD-2311M21.2 STK17B CYLD STARD8 OLA1P3 TET2 UBE2D3 KMT2E CLEC20A TAF9B NPAP1 BTG1 PRKCB
KICS2 PTPRC GLIPR1 GPR183 AL078584.1 CARD8 AC104304.4 RHOH EEF1A1P30 RP4-756H11.5 ACADL PAXBP1 RNF24 DIS3 MED23 BTN2A3P THUMPD2 GPR155 ERN1 RP3-499B10.3 PDCD4 RPL23AP1 GPBP1 PIGB ANGEL2
SMIM30 DAZAP2 IQCN AP003068.18 HAUS3 RCHY1 RP11-779O18.2 CEP120 RPL39P5 NFKBIA TMEM220 MBNL1 RP1-274L7.4 WHAMM SLC12A6 LRRC61 DHX57 PCNP XRN1 TAGAP ANKHD1-EIF4EBP3 RP11-48B14.1 RNF125 LYSMD3 RP11-793H13.10
ANKRD28 EEF1A1P25 CHRM5 LAT MS4A5 POC1B MED7 ZFAND1 RGS1 TRA2A KLF10 AC125232.1 RP11-1036F1.1 ACP7 ARHGAP15 ANKHD1 TESPA1 RASGEF1B TAB2 KLRB1 FAM106A RP11-269C4.1 IST1 RP11-809N15.3 NR1I3
RPS3AP4 SYF2 MIS18BP1 RP11-615I16.1 RP11-288H12.3 LINC00431 ZNF549 RP11-128B16.5 JAK3 DDX3X SNRNP27 PAN3 KLF2P4 MITD1 CRLF3 ANAPC16 ATP5F1AP10 NIPAL3 STAP1 MDM4 KLHL6 TBC1D15 RPL32P9 BORCS7-ASMT SHISAL2A

Transcription factor: IKZF5 (IKAROS family zinc finger 5)
